Punctate palmoplantar keratoderma type 1
Homo sapiens, Orphanet rare diseases and associated genes

A rare hereditary skin disease characterized by irregularly distributed epidermal papular/punctate hyperkeratosis of the palms and soles with wide variation among patients.

Identifier: ORPHA:79501
Parent terms: is a Isolated punctate palmoplantar keratoderma

Associated genes (2):
- COL14A1 (collagen type XIV alpha 1 chain): candidate gene tested, (not yet assessed) PMID:22972947
- AAGAB (alpha and gamma adaptin binding protein): disease-causing germline mutation(s) (loss of function), PMID:23000146 PMID:23064416
